Relations of Homo sapiens GJB2 in MSigDB transcription factor motif sets, through Pathway Commons

GJB2 has its expression controlled by ESRRA; HNF4A; KAT2B; TAL1; TCF3.